Organism: Mus musculus
Source: Gene Ontology annotations
Aspect: biological process
Evidence codes: IBA biological aspect of ancestor; IEA electronic annotation; IMP mutant phenotype; ISO sequence orthology; ISS sequence or structural similarity

Genes annotated directly (13):
- Nptx1 (neuronal pentraxin 1): involved in, ISO; IEA
- Ccar2 (cell cycle activator and apoptosis regulator 2): involved in, IEA; ISO
- Prkn (parkin RBR E3 ubiquitin protein ligase): involved in, ISO; IEA
- Dnm1l (dynamin 1-like): involved in, IBA; ISO; IEA
- Bnip3 (BCL2/adenovirus E1B interacting protein 3): involved in, IBA; IEA; ISO
- Vps35 (VPS35 retromer complex component): involved in, IEA; ISO
- Bnip3l (BCL2/adenovirus E1B interacting protein 3-like): involved in, IBA
- Ptpmt1 (protein tyrosine phosphatase, mitochondrial 1): involved in, ISS; IEA; ISO
- Ppp2r2b (protein phosphatase 2, regulatory subunit B, beta): involved in, ISO
- Erbb4 (erb-b2 receptor tyrosine kinase 4): involved in, ISS; IEA; ISO
- Fis1 (fission, mitochondrial 1): involved in, ISO
- Atg3 (autophagy related 3): involved in, IMP PMID:20723759
- Bax (BCL2-associated X protein): involved in, ISS; IEA; ISO

GO term: mitochondrial fragmentation involved in apoptotic process
The change in the morphology of the mitochondria in an apoptotic cell from a highly branched network to a fragmented vesicular form.
Identifier: GO:0043653
Parent terms: is a apoptotic mitochondrial changes
